Relations of Homo sapiens SLC25A13 in curated interaction databases, through Pathway Commons

SLC25A13 interacts with AAR2 (BioGRID) [PMID 28515276]; AATK (IntAct/BioGRID) [PMID 25852190]; ACE2 (BioGRID) [PMID 34709727]; ADGRG2 (HPRD) [PMID 15174051]; ADRA1B (HPRD) [PMID 15174051]; ADRB2 (BioGRID) [PMID 23798571]; AGA (HPRD) [PMID 15174051]; AGO1 (IntAct) [PMID 17932509]; AGO2 (IntAct) [PMID 17932509]; AGO4 (IntAct/BioGRID) [PMID 19167051]; AHSG (HPRD) [PMID 15174051]; AIFM1 (IntAct/BioGRID) [PMID 29568061, 34079125]; AKAP1 (BioGRID) [PMID 34079125]; AKTIP (BioGRID) [PMID 27512140]; ALB (IntAct/BioGRID/HPRD) [PMID 15174051]; ALDH3B2 (BioGRID) [PMID 33961781]; ALPI (BioGRID) [PMID 33961781]; AMBRA1 (BioGRID) [PMID 30166453]; AMPD3 (HPRD) [PMID 15174051]; ANK3 (BioGRID) [PMID 34079125]; ANKRD55 (BioGRID) [PMID 31620119]; AP1M1 (HPRD) [PMID 15174051]; AP4E1 (HPRD) [PMID 15174051]; APOA1 (HPRD) [PMID 15174051]; APOA2 (HPRD) [PMID 15174051].
SLC25A13 interacts with APOA4 (HPRD) [PMID 15174051]; APOC1 (HPRD) [PMID 15174051]; APOC2 (HPRD) [PMID 15174051]; APOC3 (HPRD) [PMID 15174051]; APOE (HPRD) [PMID 15174051]; APOO (BioGRID) [PMID 32877691]; APP (IntAct) [PMID 30664241]; ARAF (IntAct/BioGRID) [PMID 25852190]; ARF6 (BioGRID) [PMID 34079125]; ASB8 (BioGRID) [PMID 24337577]; ASXL1 (BioGRID) [PMID 32683582, 36180891]; ASXL2 (BioGRID) [PMID 36180891]; ATF2 (IntAct/BioGRID) [PMID 22304920]; ATG16L1 (BioGRID) [PMID 30196744]; ATM (HPRD) [PMID 15174051]; ATP2A2 (BioGRID) [PMID 31536960]; ATP6V1A (BioGRID) [PMID 31536960]; AURKB (BioGRID) [PMID 31586073]; AXL (IntAct/BioGRID) [PMID 35384245]; BABAM1 (IntAct/BioGRID) [PMID 19615732]; BABAM2 (IntAct/BioGRID) [PMID 19615732]; BAG5 (BioGRID) [PMID 32850835]; BBC3 (HPRD) [PMID 15174051]; BCKDHB (BioGRID) [PMID 31536960]; BIRC3 (BioGRID) [PMID 30948266].
SLC25A13 interacts with BRD7 (BioGRID) [PMID 30940648]; BRD9 (BioGRID) [PMID 31753913]; BSG (BioGRID) [PMID 34709727]; BTF3 (BioGRID) [PMID 33644029]; C11orf52 (BioGRID) [PMID 34079125]; C9orf78 (BioGRID) [PMID 35241646]; CABLES1 (HPRD) [PMID 15174051]; CALR3 (BioGRID) [PMID 31056421]; CAMTA1 (HPRD) [PMID 15174051]; CANX (IntAct/BioGRID) [PMID 29568061]; CCDC8 (BioGRID) [PMID 24711643]; CCDC85B (HPRD) [PMID 16189514]; CCNF (BioGRID) [PMID 33729478, 36114006]; CDC34 (BioGRID) [PMID 29564676]; CDC45 (HPRD) [PMID 15174051]; CDCP1 (HPRD) [PMID 15174051]; CENPA (BioGRID) [PMID 34079125]; CEP44 (HPRD) [PMID 15174051]; CFB (HPRD) [PMID 15174051]; CFD (HPRD) [PMID 15174051]; CFH (HPRD) [PMID 15174051]; CFTR (IntAct/BioGRID) [PMID 26618866, 36012204]; CHKB (HPRD) [PMID 15174051]; CHMP4B (BioGRID) [PMID 31586073]; CIT (BioGRID) [PMID 31586073].
SLC25A13 interacts with CLCA2 (HPRD) [PMID 15174051]; CLEC4D (BioGRID) [PMID 34709727]; CLEC4E (BioGRID) [PMID 34709727]; CLN3 (BioGRID) [PMID 23464991]; CLN5 (BioGRID) [PMID 23464991]; CLUAP1 (BioGRID) [PMID 29615496]; CNOT1 (HPRD) [PMID 15174051]; COIL (BioGRID) [PMID 34079125]; COMT (BioGRID) [PMID 31536960]; CORO1B (BioGRID) [PMID 31536960]; CORO1C (BioGRID) [PMID 31536960]; COX14 (IntAct/BioGRID) [PMID 29568061]; COX4I1 (IntAct/BioGRID) [PMID 23260140, 29568061, 34079125]; COX5A (IntAct) [PMID 23260140]; COX6B1 (IntAct) [PMID 23260140]; COX6C (IntAct) [PMID 23260140]; COX7A2 (IntAct) [PMID 23260140]; COX7B (IntAct) [PMID 23260140]; CRB1 (HPRD) [PMID 15174051]; CRK (IntAct/BioGRID) [PMID 26496610]; CRMP1 (HPRD) [PMID 16169070]; CROT (HPRD) [PMID 15174051]; CSNK1A1 (BioGRID) [PMID 27684187]; CST1 (BioGRID) [PMID 36369321]; CST3 (HPRD) [PMID 15174051].
SLC25A13 interacts with CTNNB1 (BioGRID) [PMID 27684187]; CTSL (BioGRID/HPRD) [PMID 15174051, 34709727]; CTSS (BioGRID) [PMID 34709727]; CUL3 (BioGRID) [PMID 35563538]; CYLD (BioGRID) [PMID 27591049]; DCD (HPRD) [PMID 15174051]; DDR2 (IntAct/BioGRID) [PMID 35384245]; DDRGK1 (BioGRID) [PMID 32807901]; DDX3X (BioGRID) [PMID 34445801]; DERL1 (HPRD) [PMID 15174051]; DGKG (HPRD) [PMID 15174051]; DHFR2 (BioGRID) [PMID 34079125]; DICER1 (HPRD) [PMID 15174051]; DLST (IntAct/BioGRID) [PMID 29128334]; DMD (HPRD) [PMID 15174051]; DNM1 (HPRD) [PMID 11872741]; DPP4 (BioGRID) [PMID 34709727]; DVL2 (BioGRID) [PMID 36398662]; EFNA2 (BioGRID) [PMID 33961781]; EGFR (BioGRID) [PMID 24797263]; EGLN2 (HPRD) [PMID 16169070]; EGLN3 (BioGRID) [PMID 26972000]; EIF3H (BioGRID) [PMID 32269044]; ELAVL1 (BioGRID) [PMID 26344197]; ELK1 (HPRD) [PMID 16169070].
SLC25A13 interacts with EMC1 (BioGRID) [PMID 27342126]; EMC2 (BioGRID) [PMID 27342126, 31536960]; EMC4 (BioGRID) [PMID 31536960]; EPS15 (HPRD) [PMID 11872741]; ESR1 (IntAct/BioGRID) [PMID 31527615, 33731348]; ESR2 (BioGRID) [PMID 29509190]; EZH2 (BioGRID) [PMID 36517590]; F2 (HPRD) [PMID 15174051]; F7 (HPRD) [PMID 15174051]; FADD (HPRD) [PMID 16169070]; FBLN1 (HPRD) [PMID 16169070]; FBXO6 (BioGRID) [PMID 22268729]; FBXO7 (BioGRID) [PMID 27503909]; FBXW7 (BioGRID) [PMID 33658012]; FGA (HPRD) [PMID 15174051]; FN1 (HPRD) [PMID 15174051]; FURIN (BioGRID) [PMID 34709727]; G3BP1 (IntAct) [PMID 34901782]; G3BP2 (IntAct) [PMID 34901782]; GABBR1 (HPRD) [PMID 15174051]; GABRA1 (BioGRID) [PMID 36030824]; GARIN5B (HPRD) [PMID 15174051]; GCN1 (HPRD) [PMID 15174051]; GDF9 (HPRD) [PMID 16169070]; GFAP (HPRD) [PMID 15174051].
SLC25A13 interacts with GJC2 (HPRD) [PMID 15174051]; GNB2 (BioGRID) [PMID 37689310]; GRAP2 (HPRD) [PMID 15174051]; GRB2 (IntAct/BioGRID) [PMID 21706016]; GRHL1 (IntAct) [PMID 35013237]; GSK3B (BioGRID) [PMID 30711629]; GSN (HPRD) [PMID 15174051]; HACD3 (BioGRID) [PMID 31536960]; HDAC4 (BioGRID) [PMID 27684187]; HIF1AN (BioGRID) [PMID 26972000]; HK1 (BioGRID) [PMID 31536960]; HNF4A (BIND) [PMID 14988562]; HP (HPRD) [PMID 15174051]; HPX (HPRD) [PMID 15174051]; HSD17B4 (BioGRID) [PMID 31536960]; HSPB1 (BioGRID) [PMID 30669930]; IFI16 (BioGRID) [PMID 31665637]; IFITM1 (BioGRID) [PMID 34709727]; IFITM3 (IntAct/BioGRID) [PMID 30833792]; IFT27 (IntAct) [PMID 27173435]; IGDCC4 (HPRD) [PMID 15174051]; IGHG1 (HPRD) [PMID 15174051]; IGKC (HPRD) [PMID 15174051]; IKBKB (IntAct/BioGRID) [PMID 25852190]; ILK (IntAct/BioGRID) [PMID 25852190].
SLC25A13 interacts with IMMP1L (IntAct/BioGRID) [PMID 31617661]; IMMT (BioGRID) [PMID 26344197]; IRAK1 (IntAct/BioGRID) [PMID 25852190]; ISLR (BioGRID) [PMID 33961781]; ITFG1 (BioGRID) [PMID 25437307]; ITGA2 (HPRD) [PMID 15174051]; ITGB5 (HPRD) [PMID 15174051]; ITIH1 (HPRD) [PMID 15174051]; JARID2 (HPRD) [PMID 15174051]; JUN (IntAct) [PMID 25609649]; KAT6A (BioGRID) [PMID 36180891]; KCNMA1 (HPRD) [PMID 15174051]; KDF1 (BioGRID) [PMID 32239614]; KIDINS220 (HPRD) [PMID 16169070]; KLK3 (HPRD) [PMID 15174051]; KRT1 (HPRD) [PMID 15174051]; KRT10 (HPRD) [PMID 15174051]; KRT13 (HPRD) [PMID 15174051]; KRT14 (HPRD) [PMID 15174051]; KRT16 (HPRD) [PMID 15174051]; KRT18 (BioGRID) [PMID 34079125]; KRT5 (HPRD) [PMID 15174051]; KRT6A (HPRD) [PMID 15174051]; KRT6B (HPRD) [PMID 15174051]; KRT9 (HPRD) [PMID 15174051].
SLC25A13 interacts with LAMTOR1 (BioGRID) [PMID 34079125]; LARP7 (BioGRID) [PMID 26725010]; LARS1 (BioGRID) [PMID 31536960]; LAT (HPRD) [PMID 15174051]; LATS1 (BioGRID) [PMID 35941108]; LDB3 (HPRD) [PMID 15174051]; LGALS9 (BioGRID) [PMID 31995728]; LIMK2 (IntAct/BioGRID) [PMID 25852190]; LIN28A (IntAct) [PMID 34816099]; LOXL2 (BioGRID) [PMID 31409639]; LRIF1 (HPRD) [PMID 16169070]; LRRC25 (BioGRID) [PMID 33961781]; LRRC59 (BioGRID) [PMID 31536960]; MAD2L2 (IntAct/BioGRID) [PMID 29656893, 30154076]; MAP1B (BioGRID) [PMID 35777956]; MAP1LC3A (IntAct) [PMID 20562859]; MAP1LC3B (IntAct) [PMID 20562859]; MAPK6 (IntAct/BioGRID) [PMID 26972000]; MAPT (IntAct) [PMID 35063084]; MCM2 (BioGRID/HPRD) [PMID 16169070, 25963833]; MECOM (BioGRID) [PMID 30462309]; MED10 (HPRD) [PMID 16169070]; MED31 (HPRD) [PMID 16169070]; MELTF (BioGRID) [PMID 33961781]; MEPCE (BioGRID) [PMID 29845934].
SLC25A13 interacts with MGARP (BioGRID) [PMID 33961781]; MIA2 (HPRD) [PMID 15174051]; MOSPD2 (IntAct) [PMID 29858488]; MRPL46 (BioGRID) [PMID 22939629]; MRPL58 (IntAct/BioGRID) [PMID 20186120]; MT-CO2 (IntAct) [PMID 23260140]; MT-CO3 (IntAct) [PMID 23260140]; MYC (IntAct/BioGRID) [PMID 17314511, 29467282, 36424410]; MYCN (BioGRID) [PMID 35013218]; MYL4 (HPRD) [PMID 15174051]; MYL6 (HPRD) [PMID 16169070]; MYO9B (HPRD) [PMID 16169070]; NBR1 (BioGRID) [PMID 33226137]; NCOA3 (HPRD) [PMID 15174051]; NDUFA4 (IntAct) [PMID 23260140]; NDUFS7 (BioGRID) [PMID 31536960]; NDUFV1 (BioGRID) [PMID 31536960]; NEFM (BioGRID) [PMID 34079125]; NEIL3 (IntAct/BioGRID) [PMID 26496610]; NEK11 (IntAct/BioGRID) [PMID 32707033]; NEK4 (IntAct/BioGRID) [PMID 25798074]; NEK8 (IntAct/BioGRID) [PMID 32707033]; NF2 (BioGRID) [PMID 26549023]; NFKB1 (IntAct) [PMID 25609649]; NLRC4 (HPRD) [PMID 15174051].
SLC25A13 interacts with NME2 (HPRD) [PMID 11872741]; NNT (BioGRID) [PMID 31536960]; NPHS1 (HPRD) [PMID 15174051]; NR2C2 (BioGRID) [PMID 30463901]; NRP1 (BioGRID) [PMID 34709727]; NTRK1 (BioGRID) [PMID 25921289]; NUP155 (BioGRID) [PMID 34079125]; OBSL1 (HPRD) [PMID 15174051]; ONECUT1 (BIND) [PMID 14988562]; OR2T6 (HPRD) [PMID 15174051]; OR3A2 (HPRD) [PMID 15174051]; OR8D2 (HPRD) [PMID 15174051]; OTUB1 (IntAct/BioGRID) [PMID 26752685]; PAICS (HPRD) [PMID 16169070]; PALB2 (HPRD) [PMID 15174051]; PARL (IntAct/BioGRID) [PMID 31617661]; PARP1 (BioGRID) [PMID 34079125]; PCDH1 (HPRD) [PMID 15174051]; PCED1B (HPRD) [PMID 15174051]; PDE4B (HPRD) [PMID 15174051]; PDHA1 (IntAct/BioGRID) [PMID 29128334]; PDZRN4 (HPRD) [PMID 15174051]; PEG3 (HPRD) [PMID 15174051]; PF4V1 (HPRD) [PMID 15174051]; PHB1 (BioGRID) [PMID 27025967].
SLC25A13 interacts with PHB2 (BioGRID) [PMID 34079125]; PLA2G4F (HPRD) [PMID 15174051]; PLAG1 (HPRD) [PMID 15174051]; PLEKHA4 (BioGRID) [PMID 31091453]; PLEKHM1 (HPRD) [PMID 16169070]; PNKD (IntAct) [PMID 23260140]; POLR1G (BioGRID) [PMID 34079125]; POR (BioGRID) [PMID 31536960]; POU6F2 (HPRD) [PMID 15174051]; PPBP (HPRD) [PMID 15174051]; PPEF1 (IntAct/BioGRID) [PMID 28330616]; PPP1R15A (IntAct) [PMID 29109149]; PPT1 (BioGRID) [PMID 25865307, 26217791]; PRC1 (BioGRID) [PMID 31586073]; PRDM16 (BioGRID) [PMID 30462309]; PRG4 (HPRD) [PMID 15174051]; PRKN (BioGRID) [PMID 24244333, 32929329, 35256949, 35509820]; PRSS3 (HPRD) [PMID 15174051]; PTEN (BioGRID) [PMID 31685992]; PTPRS (HPRD) [PMID 16169070]; QTRT2 (HPRD) [PMID 15174051]; RAB35 (BioGRID) [PMID 34079125]; RAD51D (IntAct/BioGRID) [PMID 34591612]; RANBP2 (HPRD) [PMID 15174051]; RANBP3 (HPRD) [PMID 15174051].
SLC25A13 interacts with RC3H2 (BioGRID) [PMID 30209976]; RECQL4 (BioGRID) [PMID 29229926]; RESF1 (HPRD) [PMID 15174051]; RHOB (BioGRID) [PMID 34079125]; RIPK4 (IntAct/BioGRID) [PMID 26972000]; RLF (HPRD) [PMID 15174051]; RNASEH2A (HPRD) [PMID 16189514]; RNF113A (BioGRID) [PMID 35819319]; RNF148 (BioGRID) [PMID 32614325]; RNF31 (BioGRID) [PMID 27545878]; RNH1 (IntAct) [PMID 21276451]; RPN2 (BioGRID) [PMID 36168628]; RUFY1 (BioGRID) [PMID 36282215]; RYBP (IntAct) [PMID 34316702]; RYR2 (HPRD) [PMID 15174051]; SACS (HPRD) [PMID 15174051]; SCAF1 (HPRD) [PMID 15174051]; SCCPDH (BioGRID) [PMID 31536960]; SCMH1 (HPRD) [PMID 16169070]; SCN5A (HPRD) [PMID 15174051]; SCO1 (IntAct/BioGRID) [PMID 23260140, 29568061]; SEC61B (HPRD) [PMID 15174051]; SEMA6C (HPRD) [PMID 15174051]; SERPING1 (HPRD) [PMID 15174051]; SETDB1 (HPRD) [PMID 16169070].
SLC25A13 interacts with SETX (HPRD) [PMID 15174051]; SFTPA2 (BioGRID) [PMID 33961781]; SFXN1 (IntAct/BioGRID) [PMID 29568061, 34079125]; SGO2 (HPRD) [PMID 15174051]; SH3BP5 (HPRD) [PMID 15174051]; SIK2 (IntAct/BioGRID) [PMID 25852190]; SIRT7 (BioGRID) [PMID 22586326, 26867678]; SKI (BioGRID) [PMID 25670202]; SLA2 (HPRD) [PMID 15174051]; SLC16A11 (IntAct) [PMID 28666119]; SLC1A5 (HPRD) [PMID 15174051]; SLC25A1 (BioGRID) [PMID 27684187]; SLC25A12 (IntAct/BioGRID) [PMID 28514442, 32877691, 33961781]; SLC9A8 (HPRD) [PMID 15174051]; SLX1A (IntAct/BioGRID) [PMID 19596235]; SLX1B (IntAct/BioGRID) [PMID 19596235]; SLX4 (IntAct) [PMID 19596235]; SNAI1 (BioGRID) [PMID 29331416]; SOAT1 (IntAct/BioGRID) [PMID 29128334]; SORBS3 (HPRD) [PMID 15174051]; SP7 (IntAct/BioGRID) [PMID 35140242]; SPAST (HPRD) [PMID 15174051]; SPATA31A7 (HPRD) [PMID 15174051]; SPRTN (BioGRID) [PMID 33567341]; ST13 (HPRD) [PMID 15174051].
SLC25A13 interacts with STIP1 (BioGRID) [PMID 33239621]; STK11 (HPRD) [PMID 16169070]; SYVN1 (BioGRID) [PMID 31056421]; THAP4 (HPRD) [PMID 16169070]; THRAP3 (HPRD) [PMID 15174051]; TIAM1 (HPRD) [PMID 15174051]; TIPARP (BioGRID) [PMID 35439318]; TLN2 (HPRD) [PMID 15174051]; TMEM115 (HPRD) [PMID 15174051]; TMPRSS11B (BioGRID) [PMID 34709727]; TMPRSS2 (BioGRID) [PMID 34709727]; TMPRSS4 (BioGRID) [PMID 34709727]; TNIP1 (BioGRID) [PMID 36898370]; TOP3B (BioGRID) [PMID 34709727]; TP53 (IntAct/BioGRID) [PMID 35140242]; TRAPPC11 (HPRD) [PMID 15174051]; TRIM14 (BioGRID) [PMID 29053956]; TRIM25 (BioGRID) [PMID 29117863]; TRIM28 (BioGRID) [PMID 29955894]; TRIM33 (BioGRID) [PMID 36261009]; TRIM67 (BioGRID) [PMID 36215168]; TSC22D1 (HPRD) [PMID 15174051]; TTN (HPRD) [PMID 15174051]; TTPAL (HPRD) [PMID 15174051]; TTR (HPRD) [PMID 15174051].
SLC25A13 interacts with TUBA1A (IntAct/BioGRID) [PMID 29568061]; TUBG1 (IntAct/BioGRID) [PMID 29568061]; TXNIP (BioGRID) [PMID 29378950]; UBC (BioGRID) [PMID 16196087]; UBE2O (BioGRID) [PMID 36273042]; UBE2V2 (HPRD) [PMID 16169070]; UCHL3 (BioGRID) [PMID 30559450]; UFL1 (BioGRID) [PMID 32807901]; UQCRC1 (BioGRID) [PMID 31536960]; USP11 (BioGRID) [PMID 33567341]; USP50 (IntAct/BioGRID) [PMID 19615732]; VCP (BioGRID) [PMID 31536960]; VDAC1 (IntAct/BioGRID) [PMID 29128334]; VIRMA (BioGRID) [PMID 29507755]; WDR5 (BioGRID) [PMID 33022573]; WWOX (BioGRID) [PMID 30619736]; XRCC3 (IntAct/BioGRID) [PMID 26496610]; ZC3H7A (BioGRID) [PMID 30995489]; ZDHHC5 (IntAct) [PMID 31402609]; ZEB1 (BioGRID) [PMID 34462429]; ZNF232 (HPRD) [PMID 15174051]; ZNF292 (HPRD) [PMID 15174051]; ZNF598 (BioGRID) [PMID 28685749]; ZNF746 (BioGRID) [PMID 25315684]; ZRANB1 (BioGRID) [PMID 35944360].